TP63 (tumor protein p63) (part 3 of 5)
Homo sapiens, TFLink, small- and large-scale evidence

Targets, continued:
IQCH, IQCJ, IQCK, IQCM, IQCN, IQGAP1, IQGAP2, IQGAP3, IQSEC1, IQSEC2, IQSEC3, IQUB, IRAG1, IRAG2, IRAK1, IRAK1BP1, IRAK2, IRAK3, IRAK4, IREB2, IRF1, IRF2, IRF2BP1, IRF2BP2, IRF2BPL,
IRF3, IRF4, IRF5, IRF6, IRF7, IRF8, IRF9, IRGM, IRGQ, IRS1, IRS2, IRX1, IRX2, IRX2-DT, IRX3, IRX4, IRX5, IRX6, ISCA1, ISCA2, ISCU, ISG15, ISG20, ISG20L2, ISL1,
ISLR, ISLR2, ISM1, ISM2, ISOC1, ISOC2, IST1, ISY1, ISYNA1, ITCH, ITFG1, ITFG2, ITGA1, ITGA10, ITGA11, ITGA2, ITGA2B, ITGA3, ITGA4, ITGA5, ITGA6, ITGA7, ITGA8, ITGA9, ITGAE,
ITGAL, ITGAM, ITGAV, ITGAX, ITGB1, ITGB1BP1, ITGB2, ITGB3, ITGB3BP, ITGB4, ITGB5, ITGB7, ITGB8, ITGBL1, ITIH1, ITIH2, ITIH3, ITIH4, ITIH5, ITK, ITLN2, ITM2B, ITM2C, ITPA, ITPK1,
ITPKA, ITPKB, ITPKC, ITPR1, ITPR2, ITPR3, ITPRID2, ITPRIP, ITPRIPL1, ITPRIPL2, ITSN1, ITSN2, IVD, IVL, IVNS1ABP, IWS1, IZUMO1, IZUMO1R, IZUMO2, IZUMO4, JADE1, JADE2, JADE3, JAG1, JAG2,
JAK1, JAK2, JAK3, JAKMIP1, JAKMIP3, JAM2, JAM3, JARID2, JDP2, JHY, JKAMP, JMJD1C, JMJD4, JMJD6, JMJD7, JMJD8, JMY, JOSD1, JOSD2, JPH1, JPH2, JPH3, JPH4, JPT1, JPT2,
JRK, JRKL, JSRP1, JTB, JUN, JUNB, JUND, JUP, KALRN, KANK1, KANK2, KANK3, KANK4, KANSL1, KANSL1L, KANSL2, KANSL3, KANTR, KARS1, KASH5, KAT14, KAT2A, KAT2B, KAT5, KAT6A,
KAT6B, KAT7, KAT8, KATNA1, KATNAL1, KATNAL2, KATNB1, KATNBL1, KATNIP, KAZALD1, KAZN, KBTBD12, KBTBD2, KBTBD3, KBTBD4, KBTBD6, KBTBD7, KBTBD8, KCMF1, KCNA1, KCNA2, KCNA3, KCNA4, KCNA5, KCNA6,
KCNA7, KCNAB1, KCNAB2, KCNAB3, KCNB1, KCNB2, KCNC1, KCNC3, KCNC4, KCND3, KCNE1, KCNE2, KCNE3, KCNE4, KCNF1, KCNG1, KCNG2, KCNG3, KCNG4, KCNH1, KCNH2, KCNH3, KCNH4, KCNH5, KCNH6,
KCNH7, KCNH8, KCNIP1, KCNIP2, KCNIP3, KCNIP4, KCNJ1, KCNJ10, KCNJ11, KCNJ12, KCNJ14, KCNJ15, KCNJ16, KCNJ2, KCNJ3, KCNJ4, KCNJ5, KCNJ5-AS1, KCNJ6, KCNK1, KCNK10, KCNK12, KCNK13, KCNK16, KCNK18,
KCNK2, KCNK3, KCNK4, KCNK5, KCNK6, KCNK7, KCNK9, KCNMA1, KCNMB4, KCNN1, KCNN2, KCNN3, KCNN4, KCNQ1, KCNQ2, KCNQ3, KCNQ4, KCNQ5, KCNS1, KCNS2, KCNS3, KCNT1, KCNT2, KCNV1, KCNV2,
KCP, KCTD1, KCTD10, KCTD11, KCTD12, KCTD13, KCTD14, KCTD15, KCTD16, KCTD17, KCTD18, KCTD19, KCTD2, KCTD20, KCTD21, KCTD3, KCTD5, KCTD6, KCTD7, KCTD8, KCTD9, KDELR1, KDELR2, KDELR3, KDF1,
KDM1A, KDM1B, KDM2A, KDM2B, KDM3A, KDM3B, KDM4A, KDM4B, KDM4C, KDM4D, KDM5A, KDM5B, KDM5C, KDM5D, KDM6A, KDM6B, KDM7A, KDM8, KDR, KDSR, KEAP1, KEL, KGD4, KHDC1, KHDC3L,
KHDC4, KHDRBS1, KHDRBS2, KHDRBS3, KHK, KHNYN, KHSRP, KIAA0040, KIAA0232, KIAA0319, KIAA0319L, KIAA0408, KIAA0513, KIAA0586, KIAA0753, KIAA0825, KIAA0930, KIAA1143, KIAA1191, KIAA1217, KIAA1328, KIAA1549, KIAA1549L, KIAA1586, KIAA1614,
KIAA1671, KIAA1755, KIAA1958, KICS2, KIDINS220, KIF11, KIF12, KIF13A, KIF13B, KIF15, KIF16B, KIF17, KIF18A, KIF18B, KIF19, KIF1A, KIF1B, KIF1C, KIF20A, KIF20B, KIF21A, KIF21B, KIF22, KIF23, KIF25,
KIF26A, KIF26B, KIF27, KIF2A, KIF2C, KIF3A, KIF3C, KIF4A, KIF4B, KIF5A, KIF5B, KIF5C, KIF6, KIF7, KIF9, KIFAP3, KIFBP, KIFC1, KIFC2, KIFC3, KIN, KIR2DL4, KIRREL1, KIRREL2, KIRREL3,
KISS1, KISS1R, KIT, KITLG, KIZ, KL, KLC1, KLC2, KLC3, KLC4, KLF10, KLF11, KLF12, KLF13, KLF14, KLF15, KLF16, KLF17, KLF2, KLF3, KLF4, KLF5, KLF6, KLF7, KLF8,
KLHDC1, KLHDC10, KLHDC2, KLHDC3, KLHDC4, KLHDC7A, KLHDC7B, KLHDC8A, KLHDC8B, KLHDC9, KLHL11, KLHL12, KLHL14, KLHL15, KLHL17, KLHL18, KLHL2, KLHL20, KLHL21, KLHL22, KLHL23, KLHL24, KLHL25, KLHL26, KLHL27,
KLHL28, KLHL29, KLHL3, KLHL30, KLHL31, KLHL32, KLHL33, KLHL34, KLHL35, KLHL36, KLHL38, KLHL4, KLHL42, KLHL5, KLHL6, KLHL7, KLHL8, KLHL9, KLK1, KLK10, KLK11, KLK13, KLK15, KLK2, KLK3,
KLK4, KLK5, KLK6, KLK7, KLK8, KLK9, KLLN, KLRC1, KLRG1, KLRG2, KLRK1, KMT2A, KMT2B, KMT2C, KMT2D, KMT2E, KMT5A, KMT5B, KMT5C, KNCN, KNDC1, KNL1, KNOP1, KNSTRN, KNTC1,
KPLCE, KPNA1, KPNA2, KPNA3, KPNA4, KPNA6, KPNA7, KPNB1, KPRP, KPTN, KRABD1, KRABD2, KRABD3, KRABD5, KRAS, KRCC1, KREMEN1, KREMEN2, KRI1, KRIT1, KRR1, KRT10, KRT10-AS1, KRT13, KRT14,
KRT15, KRT16, KRT17, KRT18, KRT19, KRT23, KRT24, KRT27, KRT3, KRT31, KRT34, KRT36, KRT38, KRT4, KRT5, KRT6A, KRT6B, KRT6C, KRT7, KRT73, KRT75, KRT78, KRT79, KRT8, KRT80,
KRT83, KRT85, KRT86, KRT9, KRTAP1-3, KRTAP1-4, KRTAP1-5, KRTAP10-1, KRTAP10-2, KRTAP10-6, KRTAP10-9, KRTAP12-3, KRTAP16-1, KRTAP17-1, KRTAP19-1, KRTAP2-3, KRTAP2-4, KRTAP27-1, KRTAP3-2, KRTAP3-3, KRTAP4-2, KRTAP4-5, KRTAP4-6, KRTAP4-8, KRTAP5-1,
KRTAP5-5, KRTAP9-4, KRTAP9-6, KRTCAP2, KRTCAP3, KRTDAP, KSR1, KSR2, KTI12, KTN1, KXD1, KY, KYAT1, KYAT3, L1CAM, L2HGDH, L3HYPDH, L3MBTL1, L3MBTL2, L3MBTL3, L3MBTL4, LACC1, LACTB, LACTB2, LACTBL1,
LAD1, LAIR1, LAIR2, LAMA1, LAMA2, LAMA3, LAMA4, LAMA5, LAMB1, LAMB2, LAMB3, LAMB4, LAMC1, LAMC2, LAMC3, LAMP1, LAMP3, LAMTOR1, LAMTOR2, LAMTOR3, LAMTOR4, LAMTOR5, LANCL2, LAP3, LAPTM5,
LARGE1, LARGE2, LARP1, LARP1B, LARP4, LARP4B, LARP6, LARP7, LARS1, LARS2, LAS1L, LASP1, LASP1NB, LAT, LAT2, LATS1, LATS2, LAX1, LAYN, LBH, LBHD1, LBR, LBX1, LBX2, LCA5,
LCA5L, LCAT, LCE1B, LCE1C, LCE1E, LCE1F, LCE2A, LCE2B, LCE2D, LCE3A, LCE3D, LCE3E, LCE6A, LCK, LCLAT1, LCMT1, LCMT2, LCN10, LCN12, LCN15, LCN2, LCN6, LCN8, LCNL1, LCOR,
LCORL, LCP1, LCP2, LDAF1, LDAH, LDB1, LDB2, LDB3, LDHA, LDHAL6A, LDHB, LDHC, LDHD, LDLR, LDLRAD1, LDLRAD2, LDLRAD3, LDLRAD4, LDLRAP1, LEAP2, LEF1, LEFTY1, LEFTY2, LEKR1, LEMD1,
LEMD2, LENEP, LENG1, LENG8, LEO1, LEP, LEPR, LEPROT, LEPROTL1, LETM1, LETM2, LETMD1, LEUTX, LFNG, LGALS1, LGALS12, LGALS2, LGALS3, LGALS3BP, LGALS7, LGALS8, LGALS9, LGALS9B, LGALS9C, LGALSL,
LGI1, LGI2, LGI3, LGI4, LGMN, LGR4, LGR5, LGR6, LHB, LHCGR, LHFPL1, LHFPL2, LHFPL3, LHFPL4, LHFPL5, LHFPL6, LHFPL7, LHPP, LHX1, LHX2, LHX3, LHX4, LHX5, LHX6, LHX9,
LIAS, LIAT1, LIF, LIFR, LIG1, LIG3, LIG4, LILRA2, LILRA4, LILRA5, LILRB3, LILRB4, LIM2, LIMA1, LIMCH1, LIMD1, LIMD2, LIME1, LIMK1, LIMK2, LIMS1, LIMS2, LIN28A, LIN28B, LIN37,
LIN52, LIN54, LIN7B, LIN7C, LIN9, LINC02898, LINC02961, LINC03041, LINGO1, LINS1, LIPA, LIPE, LIPG, LIPM, LIPT1, LIPT2, LITAF, LITAFD, LIX1L, LKAAEAR1, LLGL1, LLGL2, LLPH, LMAN1, LMAN1L,
LMAN2, LMAN2L, LMBR1, LMBR1L, LMBRD1, LMBRD2, LMCD1, LMF1, LMF2, LMLN, LMNA, LMNB1, LMNB2, LMNTD1, LMNTD2, LMO1, LMO2, LMO4, LMO7, LMOD1, LMTK1, LMTK2, LMTK3, LMX1A, LMX1B,
LNP1, LNPEP, LNPK, LNX1, LNX2, LOC100505841, LOC102723971, LOC400499, LOC402624, LOC645967, LOC730098, LONP1, LONP2, LONRF1, LONRF3, LOX, LOXHD1, LOXL1, LOXL2, LOXL3, LOXL4, LPAR1, LPAR2, LPAR3, LPAR5,
LPAR6, LPCAT1, LPCAT2, LPCAT3, LPCAT4, LPGAT1, LPIN1, LPIN2, LPIN3, LPL, LPO, LPP, LPXN, LRAT, LRATD1, LRATD2, LRBA, LRCH1, LRCH4, LRCOL1, LRFN1, LRFN2, LRFN3, LRFN4, LRFN5,
LRG1, LRIF1, LRIG1, LRIG2, LRIG3, LRMDA, LRP1, LRP10, LRP11, LRP12, LRP1B, LRP2, LRP2BP, LRP3, LRP4, LRP5, LRP5L, LRP6, LRP8, LRPAP1, LRPPRC, LRR1, LRRC1, LRRC10B, LRRC14,
LRRC14B, LRRC15, LRRC2, LRRC20, LRRC23, LRRC24, LRRC25, LRRC26, LRRC27, LRRC28, LRRC3, LRRC32, LRRC34, LRRC36, LRRC37A3, LRRC37B, LRRC38, LRRC3B, LRRC4, LRRC40, LRRC41, LRRC42, LRRC43, LRRC45, LRRC47,
LRRC49, LRRC4C, LRRC56, LRRC57, LRRC58, LRRC59, LRRC63, LRRC7, LRRC71, LRRC72, LRRC74A, LRRC74B, LRRC75A, LRRC75B, LRRC8A, LRRC8B, LRRC8C, LRRC8D, LRRC8E, LRRCC1, LRRD1, LRRFIP1, LRRFIP2, LRRIQ3, LRRIQ4,
LRRK1, LRRK2, LRRN1, LRRN2, LRRN4, LRRN4CL, LRRTM1, LRRTM2, LRRTM4, LRSAM1, LRTM1, LRTM2, LRTOMT, LRWD1, LSAMP, LSG1, LSM1, LSM10, LSM11, LSM12, LSM14A, LSM14B, LSM2, LSM3, LSM4,
LSM5, LSM6, LSM7, LSM8, LSP1, LSR, LSS, LTA, LTA4H, LTAP1, LTB, LTB4R, LTB4R2, LTBP1, LTBP2, LTBP3, LTBP4, LTBR, LTC4S, LTF, LTK, LTN1, LTO1, LTV1, LUC7L,
LUC7L2, LUC7L3, LUM, LURAP1, LURAP1L, LUZP1, LUZP2, LUZP4, LVRN, LXN, LY6D, LY6E, LY6G5B, LY6G5C, LY6G6C, LY6G6D, LY6G6E, LY6H, LY6K, LY6L, LY75, LY9, LY96, LYAR, LYL1,
LYLDT1, LYN, LYNX1, LYPD1, LYPD2, LYPD3, LYPD4, LYPD5, LYPD6, LYPD6B, LYPLA1, LYPLA2, LYPLAL1, LYRM1, LYRM2, LYRM4, LYRM9, LYSET, LYSMD2, LYSMD3, LYSMD4, LYST, LYZL4, LYZL6, LZIC,
LZTFL1, LZTR1, LZTS1, LZTS2, LZTS3, M1AP, M6PR, MAB21L1, MAB21L2, MAB21L3, MAB21L4, MACC1, MACF1, MACIR, MACO1, MACROD1, MACROD2, MACROH2A1, MACROH2A2, MAD1L1, MAD2L1, MAD2L1BP, MAD2L2, MADCAM1, MADD,
MAEA, MAEL, MAF, MAF1, MAFA, MAFB, MAFF, MAFG, MAFK, MAG, MAGEA4, MAGEB1, MAGEB2, MAGEB6, MAGEB6B, MAGED1, MAGEE1, MAGEE2, MAGEF1, MAGEH1, MAGI1, MAGI2, MAGI3, MAGIX, MAGOH,
MAGOHB, MAIP1, MAJIN, MAK, MAK16, MAL, MAL2, MALL, MALRD1, MALSU1, MALT1, MAMDC2, MAMDC4, MAML1, MAML2, MAML3, MAMLD1, MAMSTR, MAN1A1, MAN1A2, MAN1B1, MAN1C1, MAN2A1, MAN2A2, MAN2B1,
MAN2B2, MAN2C1, MANBA, MANBAL, MANEA, MANEAL, MANF, MANSC1, MANSC4, MAOA, MAP1A, MAP1B, MAP1LC3A, MAP1LC3B, MAP1LC3B2, MAP1S, MAP2, MAP2K1, MAP2K2, MAP2K3, MAP2K4, MAP2K5, MAP2K6, MAP2K7, MAP3K1,
MAP3K10, MAP3K11, MAP3K12, MAP3K13, MAP3K14, MAP3K15, MAP3K2, MAP3K20, MAP3K21, MAP3K3, MAP3K4, MAP3K5, MAP3K6, MAP3K7, MAP3K7CL, MAP3K8, MAP3K9, MAP4, MAP4K1, MAP4K2, MAP4K3, MAP4K4, MAP4K5, MAP6, MAP6D1,
MAP7, MAP7D1, MAP7D2, MAP7D3, MAPDA, MAPK1, MAPK10, MAPK11, MAPK12, MAPK13, MAPK14, MAPK15, MAPK1IP1L, MAPK3, MAPK4, MAPK6, MAPK7, MAPK8, MAPK8IP1, MAPK8IP2, MAPK8IP3, MAPK9, MAPKAP1, MAPKAPK2, MAPKAPK3,
MAPKAPK5, MAPKBP1, MAPRE1, MAPRE2, MAPRE3, MAPT, MARCHF1, MARCHF10, MARCHF11, MARCHF2, MARCHF3, MARCHF4, MARCHF5, MARCHF6, MARCHF7, MARCHF8, MARCHF9, MARCKS, MARCKSL1, MARCO, MARF1, MARK1, MARK2, MARK3, MARK4,
MARS1, MARS2, MARVELD1, MARVELD2, MARVELD3, MASP1, MASP2, MAST1, MAST2, MAST3, MAST4, MASTL, MAT1A, MAT2A, MAT2B, MATCAP1, MATCAP2, MATK, MATN1, MATN2, MATN3, MATN4, MATR3, MAU2, MAVS,
MAX, MAZ, MB, MB21D2, MBD1, MBD2, MBD3, MBD3L1, MBD4, MBD5, MBD6, MBIP, MBL2, MBLAC1, MBLAC2, MBNL1, MBNL2, MBNL3, MBOAT1, MBOAT2, MBOAT7, MBP, MBTD1, MBTPS1, MBTPS2,
MC1R, MC2R, MC4R, MC5R, MCAM, MCAT, MCC, MCCC1, MCCC2, MCEE, MCEMP1, MCF2, MCF2L, MCF2L2, MCFD2, MCHR1, MCIDAS, MCL1, MCM10, MCM2, MCM3AP, MCM4, MCM5, MCM6, MCM7,
MCM8, MCM9, MCMBP, MCMDC2, MCOLN1, MCOLN2, MCOLN3, MCPH1, MCRIP1, MCRIP2, MCRS1, MCTP1, MCTP2, MCU, MCUB, MCUR1, MDC1, MDFI, MDFIC, MDGA1, MDGA2, MDH1, MDH1B, MDH2, MDK,
MDM2, MDM4, MDP1, MDS2, ME1, ME2, ME3, MEA1, MEAF6, MEAK7, MECOM, MECP2, MECR, MED1, MED10, MED11, MED12, MED12L, MED13, MED13L, MED14, MED15, MED16, MED17, MED19,
MED20, MED21, MED22, MED23, MED24, MED25, MED26, MED27, MED28, MED29, MED30, MED31, MED4, MED8, MED9, MEDAG, MEF2A, MEF2B, MEF2C, MEF2D, MEGF10, MEGF11, MEGF6, MEGF8, MEGF9,
MEI1, MEIG1, MEIKIN, MEIOB, MEIOC, MEIOSIN, MEIS1, MEIS2, MEIS3, MELK, MELTF, MEMO1, MEN1, MEPCE, MEPE, MERTK, MESD, MESP1, MESP2, MEST, MET, METAP1, METAP1D, METAP2, METRN,
METRNL, METTL1, METTL13, METTL15, METTL16, METTL17, METTL18, METTL21A, METTL21C, METTL22, METTL23, METTL24, METTL25, METTL25B, METTL26, METTL27, METTL2A, METTL3, METTL4, METTL5, METTL6, METTL8, METTL9, MEX3A, MEX3B,
MEX3C, MEX3D, MFAP2, MFAP3, MFAP3L, MFAP4, MFAP5, MFF, MFGE8, MFHAS1, MFN1, MFN2, MFNG, MFRP, MFSD1, MFSD11, MFSD12, MFSD2A, MFSD2B, MFSD6, MFSD6L, MFSD8, MGA, MGAT1, MGAT2,
MGAT3, MGAT4A, MGAT4B, MGAT4D, MGAT5, MGAT5B, MGLL, MGME1, MGMT, MGP, MGRN1, MGST2, MGST3, MIA2, MIA3, MIB1, MIB2, MICAL1, MICAL2, MICAL3, MICALL1, MICALL2, MICB, MICOS10, MICOS10-NBL1,
MICOS13, MICU1, MICU2, MICU3, MID1, MID1IP1, MIDEAS, MIDN, MIEF1, MIEF2, MIEN1, MIER1, MIER2, MIER3, MIF, MIF4GD, MIGA1, MIGA2, MIIP, MIMS1, MIMS2, MINAR1, MINDY1, MINDY2, MINDY3,
MINDY4, MINDY4B, MINK1, MINPP1, MIOS, MIOX, MIP, MIPEP, MIPOL1, MIR1915HG, MIR9-1HG, MIS12, MIS18A, MIS18BP1, MISFA, MISO1, MISP, MISP3, MITD1, MITF, MIX23, MIXL1, MKI67, MKKS, MKLN1,
MKNK1, MKNK2, MKRN1, MKRN2, MKS1, MKX, MLC1, MLEC, MLF1, MLF2, MLH1, MLIP, MLKL, MLLT1, MLLT10, MLLT3, MLLT6, MLN, MLNR, MLPH, MLST8, MLX, MLXIP, MLXIPL, MLYCD,
MMAB, MMACHC, MMD, MMD2, MME, MMEL1, MMGT1, MMP1, MMP10, MMP11, MMP14, MMP15, MMP16, MMP17, MMP19, MMP2, MMP20, MMP23B, MMP24OS, MMP25, MMP27, MMP28, MMP7, MMP9, MMRN2,
MMS19, MMS22L, MMUT, MN1, MNAT1, MND1, MNMIP1, MNS1, MNT, MNX1, MOAP1, MOB1A, MOB1B, MOB2, MOB3A, MOB3B, MOB3C, MOB4, MOCOS, MOCS1, MOCS2, MOCS3, MOGAT1, MOGAT2, MOGAT3,
MOGS, MOK, MON1A, MON1B, MON2, MORC2, MORC3, MORC4, MORF4L1, MORF4L2, MORN1, MORN2, MORN3, MORN4, MORN5, MOSMO, MOSPD1, MOSPD2, MOSPD3, MOV10, MOV10L1, MOXD1, MPC1, MPC2, MPDU1,
MPDZ, MPG, MPHOSPH10, MPHOSPH6, MPHOSPH8, MPHOSPH9, MPI, MPIG6B, MPLKIP, MPND, MPO, MPP2, MPP3, MPP4, MPP7, MPPE1, MPPED1, MPPED2, MPRIP, MPST, MPV17, MPV17L2, MPZ, MPZL1, MPZL2,
MR1, MRAP, MRAP2, MRAS, MRC1, MRC2, MRE11, MREG, MRFAP1, MRFAP1L1, MRGBP, MRGPRE, MRGPRF, MRGPRG, MRGPRX3, MRGPRX4, MRI1, MRM1, MRM2, MRM3, MRNIP, MROH1, MROH2A, MROH5, MROH6,
MROH7, MROH8, MROH9, MRPL1, MRPL11, MRPL12, MRPL13, MRPL14, MRPL15, MRPL16, MRPL17, MRPL18, MRPL19, MRPL2, MRPL20, MRPL21, MRPL24, MRPL27, MRPL28, MRPL3, MRPL30, MRPL32, MRPL33, MRPL34, MRPL36,
MRPL37, MRPL38, MRPL39, MRPL4, MRPL40, MRPL41, MRPL42, MRPL43, MRPL44, MRPL45, MRPL46, MRPL48, MRPL49, MRPL50, MRPL51, MRPL52, MRPL53, MRPL54, MRPL55, MRPL57, MRPL58, MRPL9, MRPS10, MRPS11, MRPS12,
MRPS14, MRPS15, MRPS16, MRPS17, MRPS18A, MRPS18B, MRPS18C, MRPS2, MRPS22, MRPS23, MRPS24, MRPS25, MRPS26, MRPS27, MRPS28, MRPS30, MRPS31, MRPS33, MRPS34, MRPS35, MRPS5, MRPS6, MRPS7, MRRF, MRS2,
MRTFA, MRTFB, MRTO4, MS4A13, MS4A3, MS4A5, MS4A6A, MSANTD1, MSANTD2, MSANTD3, MSANTD4, MSC, MSGN1, MSH2, MSH3, MSH5, MSH6, MSI1, MSI2, MSL1, MSL2, MSL3, MSLN, MSLNL, MSMO1,
MSMP, MSN, MSRA, MSRB1, MSRB2, MSRB3, MST1, MST1R, MSTO1, MSX1, MT-ATP6, MT-ATP8, MT-CO1, MT-CO3, MT-CYB, MT-ND1, MT-ND2, MT-ND3, MT-ND4, MT-ND4L, MT-ND5, MT-ND6, MT1A, MT1B, MT1E,
MT1F, MT1G, MT1H, MT1M, MT1X, MT2A, MT3, MT4, MTA1, MTA2, MTA3, MTAP, MTARC1, MTBP, MTCH1, MTCH2, MTCL1, MTCL2, MTDH, MTERF1, MTERF2, MTERF3, MTERF4, MTF1, MTF2,
MTFMT, MTFP1, MTFR1, MTFR1L, MTFR2, MTG1, MTG2, MTHFD1, MTHFD1L, MTHFD2, MTHFD2L, MTHFR, MTHFS, MTHFSD, MTIF2, MTIF3, MTLN, MTM1, MTMR10, MTMR11, MTMR12, MTMR14, MTMR2, MTMR3, MTMR4,
MTMR7, MTMR9, MTNAP1, MTNR1A, MTO1, MTOR, MTPN, MTR, MTRES1, MTREX, MTRFR, MTRNR2L1, MTRNR2L8, MTRR, MTSS1, MTSS2, MTTP, MTURN, MTUS1, MTUS2, MTX1, MTX2, MTX3, MUC1, MUC12,
MUC15, MUC16, MUC17, MUC2, MUC20, MUC22, MUC3A, MUC4, MUC5AC, MUC5B, MUC6, MUCL1, MUCL3, MUL1, MUS81, MUSTN1, MUTYH, MVB12A, MVB12B, MVD, MVK, MVP, MX1, MX2, MXD1,
MXD3, MXD4, MXI1, MXRA5, MXRA7, MXRA8, MYADM, MYADML2, MYB, MYBBP1A, MYBL1, MYBL2, MYBPC1, MYBPC2, MYBPC3, MYBPH, MYBPHL, MYC, MYCBP, MYCBP2, MYCBPAP, MYCL, MYCT1, MYD88, MYDGF,
MYEF2, MYEOV, MYF5, MYG1, MYH10, MYH11, MYH14, MYH15, MYH3, MYH7B, MYH9, MYL10, MYL11, MYL12A, MYL12B, MYL2, MYL3, MYL4, MYL5, MYL6, MYL6B, MYL7, MYL9, MYLIP, MYLK,
MYLK3, MYMK, MYNN, MYO10, MYO15A, MYO15B, MYO18A, MYO18B, MYO19, MYO1A, MYO1B, MYO1C, MYO1D, MYO1E, MYO1F, MYO1G, MYO1H, MYO3A, MYO3B, MYO5A, MYO5B, MYO5C, MYO6, MYO7A, MYO7B,
MYO9A, MYO9B, MYOC, MYOCD, MYOCOS, MYOD1, MYOF, MYOM1, MYOM2, MYOM3, MYORG, MYOT, MYOZ2, MYOZ3, MYPOP, MYRF, MYRFL, MYRIP, MYSM1, MYT1L, MYZAP, MZB1, MZF1, MZT1, MZT2A,
MZT2B, N4BP1, N4BP2, N4BP2L1, N4BP3, NAA10, NAA15, NAA16, NAA20, NAA30, NAA35, NAA38, NAA40, NAA50, NAA60, NAA80, NAAA, NAALADL1, NAALADL2, NAB1, NAB2, NABP1, NABP2, NACA, NACAD,
NACC1, NACC2, NADK, NADK2, NADSYN1, NAE1, NAF1, NAGA, NAGK, NAGLU, NAGPA, NAGS, NAIF1, NAIP, NALCN, NALF1, NALF2, NAMPT, NANOS1, NANOS3, NANP, NANS, NAP1L1, NAP1L4, NAPA,
NAPB, NAPEPLD, NAPG, NAPRT, NAPSA, NARF, NARS1, NARS2, NASP, NAT10, NAT14, NAT16, NAT2, NAT9, NATD1, NAV1, NAV2, NAV3, NAXD, NAXE, NBAS, NBEA, NBEAL1, NBEAL2, NBL1,
NBN, NBPF1, NBPF11, NBPF14, NBPF15, NBPF19, NBPF26, NBPF3, NBR1, NCALD, NCAM1, NCAM2, NCAPD2, NCAPD3, NCAPG, NCAPG2, NCAPH, NCAPH2, NCBP1, NCBP2, NCBP2AS2, NCBP2L, NCBP3, NCCRP1, NCDN,
NCEH1, NCF2, NCF4, NCK1, NCK2, NCKAP1, NCKAP5, NCKAP5L, NCKIPSD, NCLN, NCMAP, NCOA1, NCOA2, NCOA3, NCOA4, NCOA5, NCOA6, NCOA7, NCOR1, NCOR2, NCR1, NCR2, NCR3LG1, NCS1, NCSTN,
NDC1, NDC80, NDE1, NDEL1, NDFIP1, NDFIP2, NDN, NDNF, NDOR1, NDRG1, NDRG2, NDRG3, NDRG4, NDST1, NDST2, NDST3, NDUFA10, NDUFA11, NDUFA12, NDUFA13, NDUFA2, NDUFA3, NDUFA5, NDUFA6, NDUFA7,
NDUFA8, NDUFA9, NDUFAB1, NDUFAF1, NDUFAF2, NDUFAF3, NDUFAF4, NDUFAF5, NDUFAF6, NDUFAF7, NDUFAF8, NDUFB1, NDUFB10, NDUFB2, NDUFB3, NDUFB4, NDUFB5, NDUFB6, NDUFB7, NDUFB8, NDUFB9, NDUFC1, NDUFC2, NDUFC2-KCTD14, NDUFS1,
NDUFS2, NDUFS3, NDUFS4, NDUFS6, NDUFS7, NDUFS8, NDUFV1, NDUFV2, NDUFV3, NEB, NEBL, NECAB1, NECAB2, NECAB3, NECAP1, NECAP2, NECTIN1, NECTIN2, NECTIN3, NECTIN4, NEDD1, NEDD4, NEDD4L, NEDD8, NEDD8-MDP1,
NEDD9, NEFL, NEFM, NEGR1, NEIL1, NEIL2, NEIL3, NEK1, NEK10, NEK11, NEK2, NEK3, NEK4, NEK5, NEK6, NEK7, NEK8, NEK9, NELFA, NELFB, NELFCD, NELFE, NELL2, NEMF, NEMP1,
NEMP2, NENF, NEO1, NES, NET1, NETO1, NETO2, NEU1, NEU2, NEU3, NEU4, NEURL1, NEURL1B, NEURL2, NEURL3, NEURL4, NEUROD1, NEUROD2, NEUROD4, NEUROG1, NEUROG2, NEXMIF, NEXN, NF1, NF2,
NFAM1, NFASC, NFAT5, NFATC1, NFATC2, NFATC2IP, NFATC3, NFATC4, NFE2, NFE2L1, NFE2L2, NFE2L3, NFIA, NFIB, NFIC, NFIL3, NFIX, NFKB1, NFKB2, NFKBIA, NFKBIB, NFKBID, NFKBIE, NFKBIL1, NFKBIZ,
NFRKB, NFS1, NFU1, NFX1, NFXL1, NFYA, NFYB, NFYC, NGB, NGEF, NGF, NGFR, NGLY1, NGRN, NHEJ1, NHERF1, NHERF2, NHLH1, NHLRC1, NHLRC4, NHP2, NHS, NHSL1, NHSL2, NHSL3,
NIBAN1, NIBAN2, NIBAN3, NICN1, NICOL1, NID1, NID2, NIF3L1, NIFK, NIM1K, NIN, NINJ1, NINJ2, NINL, NIP7, NIPA1, NIPA2, NIPAL1, NIPAL2, NIPAL3, NIPAL4, NIPBL, NIPSNAP1, NIPSNAP2, NIPSNAP3A,
NIPSNAP3B, NISCH, NIT1, NIT2, NKAIN1, NKAIN2, NKAIN3, NKAIN4, NKAP, NKAPD1, NKAPL, NKD1, NKD2, NKIRAS1, NKIRAS2, NKPD1, NKTR, NKX1-1, NKX1-2, NKX2-1, NKX2-2, NKX2-3, NKX2-5, NKX2-6, NKX2-8,
NKX3-1, NKX3-2, NKX6-1, NKX6-2, NKX6-3, NLE1, NLGN1, NLGN2, NLGN3, NLGN4Y, NLK, NLN, NLRC3, NLRC5, NLRP1, NLRP10, NLRP14, NLRP3, NLRP6, NLRX1, NMB, NMBR, NMD3, NME1, NME2,
NME3, NME4, NME6, NME7, NME9, NMNAT1, NMNAT2, NMNAT3, NMRAL1, NMRK1, NMRK2, NMT1, NMT2, NMUR1, NNAT, NNMT, NNT, NOB1, NOC2L, NOC3L, NOC4L, NOCT, NOD1, NOD2, NODAL,
NOG, NOL10, NOL11, NOL12, NOL3, NOL4, NOL4L, NOL6, NOL7, NOL8, NOL9, NOLC1, NOM1, NOMO1, NOMO3, NONO, NOP10, NOP14, NOP16, NOP2, NOP53, NOP56, NOP58, NOP9, NOPCHAP1,
NOS1, NOS1AP, NOS2, NOS3, NOSIP, NOSTRIN, NOTCH1, NOTCH2, NOTCH2NLA, NOTCH3, NOTCH4, NOTUM, NOVA1, NOVA2, NOX5, NOXA1, NOXO1, NPAP1, NPAS1, NPAS2, NPAS3, NPAS4, NPAT, NPB, NPBWR2,
NPC1, NPC1L1, NPC2, NPDC1, NPEPL1, NPEPPS, NPFFR1, NPHP1, NPHP3, NPHP4, NPHS1, NPHS2, NPIPB12, NPIPB2, NPIPB8, NPL, NPLOC4, NPM1, NPM2, NPM3, NPNT, NPPA, NPPB, NPPC, NPR1,
NPR2, NPR3, NPRL2, NPRL3, NPTN, NPTX1, NPTX2, NPTXR, NPW, NPY, NPY1R, NPY5R, NQO1, NQO2, NR0B1, NR1D1, NR1D2, NR1H2, NR1H3, NR1I2, NR2C1, NR2C2, NR2C2AP, NR2E1, NR2E3,
NR2F1, NR2F2, NR2F6, NR3C1, NR3C2, NR4A1, NR4A2, NR4A3, NR5A1, NR5A2, NR6A1, NRARP, NRAS, NRBF2, NRBP1, NRBP2, NRCAM, NRDC, NRDE2, NREP, NRF1, NRG1, NRG2, NRG3, NRG4,
NRGN, NRIP1, NRIP2, NRIP3, NRL, NRM, NRN1, NRN1L, NRP1, NRP2, NRSN1, NRSN2, NRTN, NRXN1, NRXN2, NRXN3, NSA2, NSD1, NSD2, NSD3, NSDHL, NSFL1C, NSG1, NSG2, NSL1,
NSMAF, NSMCE1, NSMCE2, NSMCE3, NSMCE4A, NSMF, NSRP1, NSUN2, NSUN3, NSUN4, NSUN5, NSUN6, NSUN7, NT5C, NT5C1A, NT5C1B, NT5C2, NT5C3A, NT5C3B, NT5DC1, NT5DC2, NT5DC3, NT5DC4, NT5E, NT5M,
NTAN1, NTAQ1, NTF3, NTF4, NTHL1, NTM, NTMT1, NTN1, NTN3, NTN4, NTN5, NTNG1, NTNG2, NTPCR, NTRK1, NTRK2, NTRK3, NTSR1, NTSR2, NUAK1, NUAK2, NUB1, NUBP1, NUBP2, NUBPL,
NUCB1, NUCB2, NUCKS1, NUCLEOLIN, NUDC, NUDCD1, NUDCD2, NUDCD3, NUDT1, NUDT11, NUDT13, NUDT14, NUDT15, NUDT16, NUDT16L1, NUDT17, NUDT18, NUDT19, NUDT21, NUDT22, NUDT3, NUDT4, NUDT4B, NUDT5, NUDT7,
NUDT8, NUDT9, NUF2, NUFIP1, NUFIP2, NUMA1, NUMB, NUMBL, NUP107, NUP133, NUP153, NUP155, NUP160, NUP188, NUP205, NUP210, NUP214, NUP35, NUP37, NUP42, NUP43, NUP50, NUP54, NUP58, NUP62,
NUP62CL, NUP85, NUP88, NUP93, NUP98, NUPR1, NUPR2, NUS1, NUSAP1, NUTF2, NUTM1, NVL, NWD1, NWD2, NXF1, NXN, NXNL1, NXNL2, NXPE2, NXPE3, NXPH1, NXPH2, NXPH3, NXPH4, NXT1,
NXT2, NYAP1, NYNRIN, OAF, OARD1, OAS1, OAS2, OAS3, OAT, OAZ1, OAZ2, OAZ3, OBI1, OBP2A, OBP2B, OBSCN, OBSCN-AS1, OBSL1, OCA2, OCC1, OCEL1, OCIAD1, OCIAD2, OCLN, OCSTAMP,
ODAD1, ODAD3, ODAD4, ODAPH, ODC1, ODF2, ODF2L, ODR4, OFCC1, OFD1, OGA, OGDH, OGDHL, OGFOD1, OGFOD2, OGFOD3, OGFR, OGFRL1, OGG1, OGT, OLA1, OLAH, OLFM1, OLFM2, OLFML1,
OLFML2A, OLFML2B, OLIG1, OLIG3, OLR1, OMA1, OMG, OMP, ONECUT1, ONECUT2, OOEP, OPA1, OPA3, OPCML, OPLAH, OPN1LW, OPN3, OPN4, OPRD1, OPRK1, OPRL1, OPRM1, OPTC, OPTN, OR10A3,
OR10AD1, OR10S1, OR13A1, OR14A16, OR1A1, OR1N2, OR2AE1, OR2C3, OR2F1, OR2F2, OR2W1, OR3A2, OR4S1, OR51E2, OR51F2, OR56B1, OR5B12, OR5C1, OR5K1, OR7G3, OR8S1, OR9A4, OR9Q2, ORAI1, ORAI2,
ORAI3, ORC2, ORC3, ORC4, ORC5, ORC6, ORMDL1, ORMDL3, OS9, OSBP, OSBP2, OSBPL10, OSBPL11, OSBPL1A, OSBPL2, OSBPL3, OSBPL5, OSBPL6, OSBPL7, OSBPL8, OSBPL9, OSCAR, OSCP1, OSER1, OSGEP,
OSGEPL1, OSGIN1, OSGIN2, OSM, OSMR, OSR1, OSR2, OST4, OSTF1, OSTM1, OTOF, OTOG, OTOGL, OTOP1, OTOP2, OTOP3, OTOS, OTP, OTUB1, OTUD1, OTUD3, OTUD4, OTUD5, OTUD6B, OTUD7A,
OTUD7B, OTULIN, OTULINL, OTX1, OVCA2, OVCH2, OVGP1, OVOL1, OVOL2, OXA1L, OXCT1, OXGR1, OXLD1, OXNAD1, OXR1, OXSM, OXSR1, OXT, OXTR, P2RX1, P2RX2, P2RX3, P2RX4, P2RX5, P2RX6,
P2RX7, P2RY1, P2RY11, P2RY2, P2RY6, P2RY8, P3H1, P3H2, P3H3, P3H4, P4HA1, P4HA2, P4HB, P4HTM, PA2G4, PAAF1, PAAT, PABIR1, PABIR2, PABPC1, PABPC1L, PABPC4, PABPC4L, PABPN1, PABPN1L,
PACRG, PACRGL, PACS1, PACS2, PACSIN1, PACSIN2, PACSIN3, PADI1, PADI2, PADI3, PADI4, PADI6, PAEP, PAF1, PAFAH1B2, PAFAH1B3, PAFAH2, PAG1, PAGR1, PAH, PAICS, PAIP1, PAIP2, PAIP2B, PAK1,
PAK1IP1, PAK2, PAK4, PAK5, PAK6, PALB2, PALD1, PALLD, PALM, PALM2AKAP2, PALM3, PALMD, PALS1, PALS2, PAM, PAM16, PAMR1, PAN3, PANK1, PANK2, PANK3, PANK4, PANO1, PANX1, PANX2,
PAOX, PAPLN, PAPOLA, PAPOLG, PAPPA, PAPPA2, PAPSS1, PAPSS2, PAQR3, PAQR4, PAQR5, PAQR6, PAQR7, PAQR8, PAQR9, PARD3, PARD3B, PARD6A, PARD6B, PARD6G, PARK7, PARL, PARM1, PARN, PARP1,
PARP10, PARP11, PARP12, PARP14, PARP15, PARP16, PARP2, PARP3, PARP4, PARP6, PARP8, PARP9, PARPBP, PARS2, PARVA, PARVB, PARVG, PASD1, PASK, PATJ, PATL1, PATL2, PATZ1, PAWR, PAX1,
PAX2, PAX3, PAX4, PAX5, PAX6, PAX7, PAX8, PAX9, PAXBP1, PAXIP1, PAXX, PBDC1, PBK, PBLD, PBRM1, PBX1, PBX2, PBX3, PBX4, PBXIP1, PC, PCBD1, PCBD2, PCBP1, PCBP2,
PCBP3, PCBP4, PCCA, PCCB, PCDH1, PCDH10, PCDH12, PCDH15, PCDH17, PCDH18, PCDH19, PCDH7, PCDH8, PCDH9, PCDHA11, PCDHA6, PCDHAC1, PCDHB8, PCDHGA11, PCDHGA3, PCDHGA5, PCDHGA6, PCDHGC3, PCDHGC4, PCDHGC5,
PCED1A, PCED1B, PCF11, PCGF1, PCGF2, PCGF3, PCGF5, PCGF6, PCID2, PCIF1, PCK1, PCK2, PCLAF, PCLO, PCM1, PCMT1, PCMTD1, PCMTD2, PCNA, PCNP, PCNT, PCNX1, PCNX2, PCNX3, PCNX4,
PCOLCE, PCOLCE2, PCSK1, PCSK1N, PCSK2, PCSK4, PCSK5, PCSK6, PCSK7, PCSK9, PCTP, PCYOX1, PCYOX1L, PCYT1A, PCYT1B, PCYT2, PDAP1, PDCD1, PDCD10, PDCD11, PDCD1LG2, PDCD2, PDCD2L, PDCD4, PDCD5,
PDCD6, PDCD6IP, PDCL, PDCL2, PDCL3, PDE10A, PDE11A, PDE12, PDE1B, PDE1C, PDE2A, PDE3A, PDE3B, PDE4A, PDE4B, PDE4C, PDE4D, PDE4DIP, PDE5A, PDE6A, PDE6B, PDE6D, PDE6G, PDE7A, PDE7B,
PDE8A, PDE8B, PDE9A, PDF, PDGFA, PDGFB, PDGFC, PDGFD, PDGFRA, PDGFRB, PDGFRL, PDHB, PDHX, PDIA2, PDIA3, PDIA4, PDIA5, PDIA6, PDIK1L, PDK1, PDK2, PDK3, PDK4, PDLIM1, PDLIM2,
PDLIM4, PDLIM5, PDLIM7, PDP1, PDP2, PDPK1, PDPN, PDPR, PDRG1, PDS5A, PDS5B, PDSS1, PDSS2, PDX1, PDXDC1, PDXK, PDXP, PDYN, PDZD11, PDZD2, PDZD4, PDZD7, PDZD8, PDZD9, PDZK1,
PDZK1IP1, PDZRN3, PEA15, PEAK1, PEAK3, PEAR1, PEBP1, PEBP4, PECR, PEDS1, PEDS1-UBE2V1, PEF1, PEG10, PEG3, PELI1, PELI2, PELI3, PELO, PELP1, PEMT, PENK, PEPD, PER1, PER2, PER3,
PERCC1, PERM1, PERP, PES1, PET100, PET117, PEX1, PEX10, PEX11B, PEX11G, PEX12, PEX13, PEX14, PEX16, PEX2, PEX26, PEX3, PEX39, PEX5, PEX5L, PEX6, PEX7, PF4V1, PFAS, PFDN1,
PFDN2, PFDN4, PFDN5, PFDN6, PFKFB2, PFKFB3, PFKFB4, PFKL, PFKM, PFKP, PFN1, PFN3, PFN4, PGA5, PGAM1, PGAM2, PGAM5, PGAP1, PGAP2, PGAP3, PGAP4, PGAP6, PGBD1, PGBD2, PGBD3,
PGBD4, PGBD5, PGC, PGCKA1, PGD, PGF, PGGHG, PGK1, PGLS, PGLYRP1, PGLYRP2, PGLYRP4, PGM1, PGM2, PGM2L1, PGM3, PGM5, PGP, PGPEP1, PGPEP1L, PGR, PGRMC1, PGRMC2, PGS1, PHACTR1
